glycoprotein biosynthetic process (GO:0009101)
Saccharomyces cerevisiae, YeastEnrichr library GO Biological Process 2018

Set type: genes annotated to a Gene Ontology biological process

Genes (20):
- MNN5 (alpha-1,2-mannosyltransferase MNN5)
- SVP26 (Svp26p)
- GDA1 (guanosine diphosphatase)
- OST3 (dolichyl-diphosphooligosaccharide--protein glycotransferase OST3)
- PMI40 (mannose-6-phosphate isomerase PMI40)
- SRT1 (ditrans,polycis-polyprenyl diphosphate synthase)
- ALG6 (dolichyl-P-Glc:Man(9)GlcNAc(2)-PP-dolichol alpha-1,3-glucosyltransferase)
- RER2 (ditrans,polycis-polyprenyl diphosphate synthase)
- ALG1 (chitobiosyldiphosphodolichol beta-1,4 mannosyltransferase)
- YSY6 (Ysy6p)
- MNN2 (alpha-1,2-mannosyltransferase MNN2)
- MNN11 (alpha-1,6-mannosyltransferase)
- ALG11 (alpha-1,2-mannosyltransferase ALG11)
- ALG12 (dolichyl-P-Man:Man(7)GlcNAc(2)-PP-dolichol alpha-1,6-mannosyltransferase)
- YND1 (apyrase)
- ERD1 (Erd1p)
- ALG9 (dolichyl-P-Man:Man(6)GlcNAc(2)-PP-dolichol alpha-1,2-mannosyltransferase)
- PSA1 (mannose-1-phosphate guanylyltransferase)
- ALG3 (dolichyl-P-Man:Man(5)GlcNAc(2)-PP-dolichol alpha-1,3-mannosyltransferase)
- NUS1 (ditrans,polycis-polyprenyl diphosphate synthase)
